# palmitoyl-CoA 9-desaturase activity

Organism: Mus musculus
Source: Gene Ontology annotations
Aspect: molecular function
Evidence codes: EXP inferred from experiment; IBA biological aspect of ancestor; IDA direct assay; IEA electronic annotation; IGI genetic interaction; ISO sequence orthology

Catalysis of the reaction: hexadecanoyl-CoA + 2 Fe(II)-[cytochrome b5] + O2 + 2 H(+) = (9Z)-hexadecenoyl-CoA + 2 Fe(III)-[cytochrome b5] + 2 H2O.

Genes annotated directly (4):
- Scd1 (stearoyl-Coenzyme A desaturase 1): enables, IDA PMID:16443825; IGI with SGD:S000003023 PMID:16443825; IDA PMID:26098370; IBA; 1 more
- Scd2 (stearoyl-Coenzyme A desaturase 2): enables, IDA PMID:16443825; IGI with SGD:S000003023 PMID:16443825; IBA; ISO; 1 more
- Scd3 (stearoyl-coenzyme A desaturase 3): enables, IDA PMID:16443825; IGI with SGD:S000003023 PMID:16443825; EXP PMID:26098370; IBA; 2 more
- Scd4 (stearoyl-coenzyme A desaturase 4): enables, IDA PMID:16443825; IGI with SGD:S000003023 PMID:16443825; IBA; IEA; 1 more

Identifier: GO:0032896
Synonyms: palmitoyl-CoA delta9-desaturase activity
Parent terms: is a acyl-CoA desaturase activity
